microRNA set: peroxisome targeting sequence binding (GO:0000268)
Species: Homo sapiens
Database: miEAA, GO Annotations indirect mature

microRNAs (48):
hsa-miR-6741-3p, hsa-miR-6824-3p, hsa-miR-326, hsa-miR-144-3p, hsa-miR-1277-5p, hsa-miR-330-5p, hsa-miR-4469, hsa-miR-3682-5p, hsa-miR-875-3p, hsa-miR-4485-5p, hsa-miR-4723-3p, hsa-miR-124-3p, hsa-miR-548at-5p, hsa-miR-22-3p, hsa-miR-6778-3p, hsa-miR-6128, hsa-miR-518c-5p, hsa-miR-26b-5p, hsa-miR-6892-3p, hsa-miR-4638-5p, hsa-miR-548v, hsa-miR-4282, hsa-miR-190a-3p, hsa-miR-139-5p, hsa-miR-3191-5p,
hsa-miR-545-5p, hsa-miR-3183, hsa-miR-548n, hsa-miR-545-3p, hsa-miR-6769b-3p, hsa-miR-6764-3p, hsa-miR-1299, hsa-miR-642a-5p, hsa-miR-4284, hsa-miR-6890-3p, hsa-miR-5011-5p, hsa-miR-101-3p, hsa-miR-6817-3p, hsa-miR-7106-3p, hsa-miR-138-1-3p, hsa-miR-1304-3p, hsa-miR-548t-5p, hsa-miR-4772-3p, hsa-miR-2276-5p, hsa-miR-25-3p, hsa-miR-548az-5p, hsa-miR-1307-3p, hsa-miR-7113-3p
